Organism: Rattus norvegicus
Source: Rat Genome Database disease ontology annotations
Evidence codes: ISO sequence orthology

Genes annotated directly (1):
- Lmx1a (LIM homeobox transcription factor 1 alpha): ISO from CTD; ISO from OMIM; ISO from ClinVar PMID:25741868

Disease: autosomal dominant nonsyndromic deafness 7
An autosomal dominant nonsyndromic deafness that is characterized by progressive high-tone hearing loss and has material basis in variation in the chromosome region 1q21-q23.
Identifier: DOID:0110591
Synonyms: autosomal dominant deafness 7; AUTOSOMAL DOMINANT NONSYNDROMIC HEARING LOSS 7; DFNA7; LMX1A-RELATED CONDITION; LMX1A-RELATED DISORDERS
Parent terms: is a autosomal dominant nonsyndromic deafness
